GO term: methylenetetrahydrofolate dehydrogenase (NADP+) activity
Species: Mus musculus
Database: Gene Ontology annotations
Description: Catalysis of the reaction: (6R)-5,10-methylene-5,6,7,8-tetrahydrofolate + NADP+ = (6R)-5,10-methenyltetrahydrofolate + NADPH.
Identifier: GO:0004488
Parent terms: is a oxidoreductase activity, acting on the CH-NH group of donors, NAD or NADP as acceptor
Aspect: molecular function
Evidence codes: IBA biological aspect of ancestor; IDA direct assay; IEA electronic annotation; IMP mutant phenotype; ISO sequence orthology; ISS sequence or structural similarity

Genes annotated directly (4):
- Mthfd1l (methylenetetrahydrofolate dehydrogenase (NADP+ dependent) 1-like): enables, IEA
- Mthfd2 (methylenetetrahydrofolate dehydrogenase (NAD+ dependent), methenyltetrahydrofolate cyclohydrolase): enables, IDA PMID:2647744; IEA; ISS; IBA; 1 more
- Mthfd2l (methylenetetrahydrofolate dehydrogenase (NADP+ dependent) 2-like): enables, IEA; ISS; IBA; ISO; 1 more
- Mthfd1 (methylenetetrahydrofolate dehydrogenase (NADP+ dependent), methenyltetrahydrofolate cyclohydrolase, formyltetrahydrofolate synthase): enables, IMP PMID:15611115; IMP (part of tetrahydrofolate interconversion; occurs in cytosol) PMID:15611115; IEA; IBA; 1 more
